Organism: Homo sapiens
Source: Enrichr library Rare Diseases GeneRIF Gene Lists
Set type: genes associated with a disease
Resource: https://www.ncbi.nlm.nih.gov/gene/about-generif

Genes (52):
- VEGFA (vascular endothelial growth factor A)
- PTGS2 (prostaglandin-endoperoxide synthase 2)
- CEACAM5 (CEA cell adhesion molecule 5)
- RPS6KA1 (ribosomal protein S6 kinase A1)
- FABP7 (fatty acid binding protein 7)
- RET (ret proto-oncogene)
- NES (nestin)
- CDKN2A (cyclin dependent kinase inhibitor 2A)
- TERT (telomerase reverse transcriptase)
- MC1R (melanocortin 1 receptor)
- YAP1 (Yes1 associated transcriptional regulator)
- MIB2 (MIB E3 ubiquitin protein ligase 2)
- WWTR1 (WW domain containing transcription regulator 1)
- MIR145 (microRNA 145)
- ERBB2 (erb-b2 receptor tyrosine kinase 2)
- ADAM10 (ADAM metallopeptidase domain 10)
- RB1 (RB transcriptional corepressor 1)
- PRKCA (protein kinase C alpha)
- NFKB1 (nuclear factor kappa B subunit 1)
- VDR (vitamin D receptor)
- PTTG1 (PTTG1 regulator of sister chromatid separation, securin)
- SERPINB5 (serpin family B member 5)
- NTRK1 (neurotrophic receptor tyrosine kinase 1)
- MAP2 (microtubule associated protein 2)
- MTAP (methylthioadenosine phosphorylase)
- CDC7 (cell division cycle 7)
- MSN (moesin)
- PGF (placental growth factor)
- NRAS (NRAS proto-oncogene, GTPase)
- WT1 (WT1 transcription factor)
- CCND1 (cyclin D1)
- FAS (Fas cell surface death receptor)
- MITF (melanocyte inducing transcription factor)
- KIR2DL3 (killer cell immunoglobulin like receptor, two Ig domains and long cytoplasmic tail 3)
- KIDINS220 (kinase D interacting substrate 220)
- ROS1 (ROS proto-oncogene 1, receptor tyrosine kinase)
- VCAN (versican)
- RACK1 (receptor for activated C kinase 1)
- NQO1 (NAD(P)H quinone dehydrogenase 1)
- SF3B1 (splicing factor 3b subunit 1)
- PLD1 (phospholipase D1)
- BRAF (B-Raf proto-oncogene, serine/threonine kinase)
- HIF1A (hypoxia inducible factor 1 subunit alpha)
- CDKN1B (cyclin dependent kinase inhibitor 1B)
- SKP2 (S-phase kinase associated protein 2)
- SPPL3 (signal peptide peptidase like 3)
- CEACAM1 (CEA cell adhesion molecule 1)
- CSPG4 (chondroitin sulfate proteoglycan 4)
- SOX10 (SRY-box transcription factor 10)
- MDM2 (MDM2 proto-oncogene)
- KIT (KIT proto-oncogene, receptor tyrosine kinase)
- CTAG1B (cancer/testis antigen 1B)

Gene set: Superficial spreading melanoma
